# recurrent respiratory infections

Organism: Homo sapiens
Source: Harmonizome dataset HPO Gene-Disease Associations
Set type: phenotype
Association: gene-phenotype associations by mapping disease genes to disease phenotypes
Measurement: association by data aggregation

An increased susceptibility to respiratory infections as manifested by a history of recurrent respiratory infections. (Human Phenotype Ontology, HP_0002205)

Genes (275):
CFI, CD8A, LAMA3, ZMYND10, ROR2, STX1A, TBL2, PLP1, WFS1, TNFRSF13C, DYNC2I2, TSC2, UNG, SELENON, CFAP298, NFKB2, DOCK8, SLC52A3, ALMS1, KAT6B, LIMK1, NCF1, DDR2, DNAI2, CCBE1,
CLEC7A, ALOX12B, TNFRSF13B, ELN, ACP5, IRAK4, FBLN5, GAA, FAT4, CR2, ATM, NHP2, FCN3, WASHC5, RAG1, GNPTAB, PLG, EPG5, ADAMTSL2, AICDA, ITGA3, NFKBIA, NOTCH3, HGSNAT, INSR,
PSAP, TRPS1, CCDC22, NKX2-1, GLB1, IL21R, LIPN, RSPH9, NSD2, OCRL, COL11A2, DNAAF1, TGM1, OFD1, INPPL1, TERC, MYL2, COL2A1, DNAI1, MBTPS2, AGA, ICOS, IGLL1, CREBBP, IKBKG,
MYO5A, ORC6, LCK, WIPF1, CASP8, VPS13A, CD3G, WDR19, SMN1, PRTN3, RFC2, WRAP53, CD3D, GNS, NIPAL4, STAT3, RTEL1, NDN, CHRM3, COG4, IL17F, COL6A2, CTC1, PIK3CD, CORO1A,
RFX5, SNRPN, PTPN22, DRC2, LYST, TINF2, TCTN3, ARSB, SMARCB1, RFXANK, SCNN1B, MAPK1, TNFSF12, ODAD3, MCM4, DKC1, TPM2, RFXAP, RYR1, SCNN1G, BTK, DNAAF11, ARID1B, DNAAF2, SH2D1A,
EHMT1, RAB3GAP2, TCF3, CARD11, SGSH, DNAH5, IL17RA, SLC26A2, NCF2, IL21, RSPH4A, TGFB1, SCNN1A, CD3E, HLA-DPB1, DNAAF3, DCLRE1C, CD81, CYBA, CTSC, PLOD1, JAK3, SFTPC, BLM, ZBTB24,
CYP4F22, RUNX2, TERT, ALPL, LETM1, GALNS, SPINK5, GATA2, CTLA4, NCF4, TNFRSF1A, ECM1, FLNA, NECTIN1, NELFA, SNX10, DCTN4, TNFSF11, TAPBP, CD19, ARID1A, HLA-B, ELANE, TPM3, WNT5A,
CARD9, COL6A3, CCDC39, MANBA, CRKL, BIRC3, STAT1, LRBA, NAGLU, GBA1, ASAH1, C1R, CFTR, DNAH11, MS4A1, DNAAF4, DRC1, BCR, IDUA, FUCA1, UNC119, BAZ1B, IL2RG, ACTA1, GTF2IRD1,
CISD2, RPGR, PGM3, LRRC8A, ODAD2, TBX6, HACD1, ODAD1, TBCE, PNP, SLC46A1, STING1, CCNO, SMARCA4, DNAAF19, BLNK, FOXP1, SMPD1, SPAG1, DSG1, CIITA, PRKCD, PCNT, CYBB, FBN1,
TYK2, AK2, MECP2, NOTCH2, DNMT3B, DNAAF5, IGHM, RSPH1, SOX11, NBN, PRPS1, TAP2, TCIRG1, CXCR4, SCN9A, GTF2I, DNAL1, GUSB, NME8, WAS, HYDIN, TAP1, FCGR3A, CD79A, G6PC3,
PIK3R1, TNFRSF11A, NOP10, ABCA12, MGP, MALT1, FMO3, USB1, RAG2, SMARCE1, CLCN7, CCDC40, POLE, TSC1, PEPD, UMPS, ITGA7, ELP1, TRAF3IP2, CD79B, LAMTOR2, JAGN1, CLIP2, DLL3, COL6A1

Link: http://compbio.charite.de/hpoweb/showterm?id=HP:0002205
